Transcription factor: ZNF142 (zinc finger protein 142)
Species: Homo sapiens
Database: ChEA3 tissue library, hematopoietic
Content: genes co-expressed with the factor in samples of this tissue

Co-expressed genes (300):
SEPHS1P7 BAK1P2 KB-1592A4.16 AC008834.2 AC005838.2 UBE2Q2P6 ABCF3 DGAT2L7P ATP5F1AP8 SEPHS1P4 ULK3 RP11-764I5.1 BAK1P1 ATP5MGP4 CEMP1 BCKDK RP1-13D10.5 B4GAT1 AC018865.5 PPIAP24 HMGB3P10 RP11-172C16.4 PCBP2P3 CABLES2 RP11-829H16.1
SH3RF1 RP11-33A14.3 DBIP1 RP1-232L24.1 IPO8P1 RP11-497H16.8 RP11-560I19.2 SEPTIN7P4 PPIAP32 RP11-109L13.1 SEPHS1P1 PGAM4 GAPDHP22 SPCS2P1 EPM2A IPO7 RP11-164C12.1 PRMT7 RNF25 SEPHS1P6 EIF4BP3 AC009963.4 DGKZP1 RP11-402G3.5 MST1P2
RP11-510N19.2 SDK2 PHF5A BCRP1 IGHV1-14 HSPA8P7 HMGB1P46 COX6CP17 HIGD1AP6 CHCHD2P3 AC111155.1 RP13-608F4.5 TPI1P4 CTD-2228K2.2 CFL1P3 PAF1 RP11-347H15.3 PTMAP3 CTD-2012B7.1 EIF4A1P2 AC011753.6 TTL FDPSP6 NAPEPLD RPS24P18
RP3-406A7.3 RP11-326A19.5 RPL21P24 BUB1B RIT1 RP11-509M23.1 RP4-560B9.4 RP11-728C8.1 HROB AC105052.1 AKAP8 HNRNPA1P66 AC139143.2 RP11-97O12.3 AF224669.3 ZNF362 CYCSP32 ACTBP1 RP3-399J4.1 FTSJ3 RP11-586D5.3 OR13A1 CTB-60B18.17 BIN2P1 GALR3
RPL39P RPSAP39 CAND2 COPS8P2 EIF3LP1 RP11-408I18.9 PXMP2 VLDLR AC078899.1 FOXK2 ZNF512B ATP5F1AP7 RP11-536L3.4 ZAN SEPHS1 HJURP TUBB4AP1 GAPDHP64 HMGB1P13 CDC42EP2 RP11-348M3.2 POLD1 ABC13-47488600E17.1 GPS2P1 CTC-325H20.7
USP39 BAK1 AP000357.4 TSEN54 BAG3 MTATP8P1 AC018463.5 VDAC1P10 G6PC3 RP11-522B15.6 PPIAP3 SMIM3 RP11-613G13.1 TRIM11 RP11-93I21.2 RP11-568J23.1 RP11-123K3.4 HMGB1P48 CTSLP1 ARID3B RP11-1018J11.1 RP11-494K3.2 CTD-2046J7.1 HNRNPA1P1 RP11-251G23.2
AC009237.11 RP11-53I6.1 RPL23AP12 MTND4P13 IGHJ1 RP1-99E18.2 GAPDHP71 UBE2NL CCND3P1 GLULP4 GAPDHP29 HMGB1P30 GDI1 AC073869.2 VDAC1P7 PPIAP13 HMGB1P26 CDCA8 HMGN2P36 RP5-1120P11.4 RP11-18B3.2 ZMYND8 ZRSR2P1 RP11-119H12.5 RP11-1415C14.3
CTD-3107M8.2 IPO7P2 WEE1 CHST10 AC016700.6 SPIDR HNRNPA1P65 CTD-2311A18.1 HNRNPA1P41 GAPDHP61 EIF4EP5 HMGN2P7 EEF1A1P21 IQGAP3 SMARCE1P5 GAPDHP74 MST1 ZFAND6 RP4-733B9.1 STEAP3 UBE2Q2P16 MTND4P16 RP11-734E19.1 AC007560.1 RPS4XP9
ASCC2 SPINK8 ADH5P2 RP11-115D7.3 TAF5L ACTG1P11 ACTG1P2 CRY1 EWSR1 CTD-2027G2.1 RBM14-RBM4 NHSL2 PARP12 ZNF516 CNNM4 RPS24P6 ZNF524 RAB33A GAPDHP28 NACAP7 NUBP2 CACNA1C PIP4K2C PALM2AKAP2 RPL29P7
RPL31P2 CTD-2158P22.4 RP11-5P22.1 RP4-575N6.2 GAPDHP69 CCDC150 RPL29P3 RP11-447H19.1 CDCA5 TUBAP1 RP11-430C7.2 GAPDHP21 RP11-114H7.1 AC005229.5 GAPDHP23 C18ORF21 HMGB2P1 CTB-88F18.3 PGBD1 WDR45BP1 RP11-794C22.2 EIF3LP3 HMGB1P47 RP11-1O7.1 CPNE7
SPEN RPSAP10 DNAAF19 CTD-2161E19.1 RPL31P35 RP3-522D1.2 PPIAP31 BIN2P2 PEBP1P1 RPL7AP14 PMS2P10 RP11-471B18.1 RP11-699A7.1 CCDC69 CRYBG1 IGKJ1 NPM1P22 GYG1P3 DELE1 DNMT3A YWHAZP5 RP11-147I11.1 RPS26P8 RP11-665E10.5 PRPF31
HSPA8P4 RP5-964H19.2 FAM81A RP11-330M2.4 POM121L9P RP11-307E17.11 HMGB1P16 RP11-2C24.5 BTF3P5 RP11-301A5.2 DXO RP11-573M3.3 RP11-318I4.2 RP11-384C12.1 RP1-89D4.1 SMPD4 DENND11 STRA13 PIP4K2B ETV6 RPS15AP11 UBA52P7 AHCYP8 ELOCP2 RPS14P4
